Structure: larval outer optic anlage
Species: Drosophila melanogaster
Database: Alliance of Genome Resources curated wild-type expression
Description: The lateral, outer layer of the larval optic lobe. It consists of neuroepithelial cells (and later of proliferating neuroblasts) that will give rise to the neurons of the adult lamina and outer medulla. By the late first instar, it is dome shaped and perforated at its center by a pore, through which axons of the optic stalk pass (Meinertzhagen and Hanson, 1993). Some of these axons form synapses in the larval optic neuropil, which is largely within this pore (Sprecher et al., 2011). It becomes distinguished from the inner optic anlage during the second half of the first instar period (Meinertzhagen and Hanson, 1993). In the third instar, neuroepithelial cells in the medial region give rise to neuroblasts that divide asymmetrically to generate the adult optic lobe neurons. This anlage is patterned by expression of Optix and Vsx1 in complementary regions (Gold and Brand, 2014).
Identifier: FBbt:00001933
Synonyms: embryonic/larval outer optic anlage; OOA
Parent terms: is a larval optic anlage
Child terms with annotated genes: outer optic anlage neuroblast (8); Optix-expressing compartment of the outer optic anlage (1)

Genes expressed here (54):
- Actbeta (Activin-beta): (wandering third instar larval stage, RNA in situ) PMID:18820452
- aop (anterior open): (third instar larval stage, in situ reporter) PMID:22038743
- ap (apterous): (third instar larval stage, in situ reporter) PMID:21208993; (first instar larval stage, in situ reporter) PMID:24155257; 1 more
- Apc2 (Adenomatous polyposis coli 2): (third instar larval stage, immunohistochemistry) PMID:10491393
- arm (armadillo): (wandering third instar larval stage, immunohistochemistry) PMID:24142104
- ase (asense): (third instar larval stage, immunohistochemistry) PMID:10660675; (third instar larval stage, RNA in situ) PMID:27510975
- bi (bifid): (prepupal stage, RNA in situ) PMID:8325232
- Calr (Calreticulin): (third instar larval stage, RNA in situ) PMID:14508319
- cno (canoe): (larval stage, immunohistochemistry) PMID:23970418
- CycE (Cyclin E): (larval stage, immunohistochemistry) PMID:7588070
- D (Dichaete): (third instar larval stage, immunohistochemistry) PMID:23665475
- dac (dachshund): (third instar larval stage, immunohistochemistry) PMID:23544124
- dap (dacapo): (third instar larval stage, RNA in situ) PMID:11850176
- Delta (delta): (pupal stage, in situ reporter) PMID:21208993; (second instar larval stage, immunohistochemistry) PMID:21146517; 4 more
- Dll (Distal-less): (third instar larval stage, in situ reporter) PMID:21208993; (pupal stage, in situ reporter) PMID:21208993; 1 more
- dome (domeless): (second instar larval stage, in situ reporter) PMID:21651897; (late third instar larval stage, RNA in situ) PMID:21651897; 1 more
- dpn (deadpan): (third instar larval stage, immunohistochemistry) PMID:10660675
- E(spl)m8-HLH (Enhancer of split m8, helix-loop-helix): (late third instar larval stage, in situ reporter) PMID:21146517; (late third instar larval stage, in situ reporter) PMID:23407946; 2 more
- E(spl)mgamma-HLH (Enhancer of split mgamma, helix-loop-helix): (third instar larval stage, in situ reporter) PMID:22038743
- Eaat1 (Excitatory amino acid transporter 1): (third instar larval stage, immunohistochemistry) PMID:15062101
- Egfr (Epidermal growth factor receptor): (third instar larval stage, immunohistochemistry) PMID:1730394; (third instar larval stage, RNA in situ) PMID:1674921
- esg (escargot): (third instar larval stage, in situ reporter) PMID:25501037; (first instar larval stage, in situ reporter) PMID:25501037
- ey (eyeless): (third instar larval stage, immunohistochemistry) PMID:21208993; (third instar larval stage, in situ reporter) PMID:21208993; 3 more
- fj (four-jointed): (third instar larval stage, in situ reporter) PMID:7555705; (third instar larval stage, RNA in situ) PMID:7555705
- fz (frizzled): (third instar larval stage, in situ reporter) PMID:7555705
- glob1 (globin 1): (third instar larval stage, immunohistochemistry) PMID:26426154
- Hey (Hairy/E(spl)-related with YRPW motif): (third instar larval stage, immunohistochemistry) PMID:20040486
- Hs6st (Heparan sulfate 6-O-sulfotransferase): (third instar larval stage, RNA in situ) PMID:11278892
- hth (homothorax): (third instar larval stage, immunohistochemistry) PMID:23665475
- klu (klumpfuss): (wandering third instar larval stage, immunohistochemistry) PMID:23665475
- l(1)sc (lethal of scute): (third instar larval stage, immunohistochemistry) PMID:25501037
- l(3)mbt (lethal (3) malignant brain tumor): (third instar larval stage, RNA in situ) PMID:8555106
- mnb (minibrain): (third instar larval stage, immunohistochemistry) PMID:27510975; (larval stage, immunohistochemistry) PMID:7857639; 1 more
- N (Notch): (early third instar larval stage, immunohistochemistry) PMID:21146517; (late third instar larval stage, immunohistochemistry) PMID:21146517; 1 more
- nerfin-1 (nervous fingers 1): (third instar larval stage, in situ reporter) PMID:19056518
- neur (neuralized): (wandering third instar larval stage, RNA in situ) PMID:1717258
- ogre (optic ganglion reduced): (second instar larval stage, in situ reporter) PMID:29361557; (first instar larval stage, in situ reporter) PMID:29361557; 1 more
- Patj (patj): (third instar larval stage, immunohistochemistry) PMID:22038743; (third instar larval stage, immunohistochemistry) PMID:27510975
- pros (prospero): (third instar larval stage, RNA in situ) PMID:21552484; (third instar larval stage, immunohistochemistry) PMID:21552484
- Rab11 (Rab11): (third instar larval stage, immunohistochemistry) PMID:19039786
- RPA3 (Replication protein A3): (late third instar larval stage, immunohistochemistry) PMID:23407946
- rst (roughest): (third instar larval stage, RNA in situ) PMID:7503814
- sca (scabrous): (third instar larval stage, in situ reporter) PMID:15525663
- scro (scarecrow): (third instar larval stage, RNA in situ) PMID:10842079
- SoxN (SoxNeuro): (third instar larval stage, immunohistochemistry) PMID:11731252
- Stat92E (Signal-transducer and activator of transcription protein at 92E): (second instar larval stage, immunohistochemistry) PMID:21651897; (early third instar larval stage, immunohistochemistry) PMID:21651897; 1 more
- stg (string): (third instar larval stage, in situ reporter) PMID:10101114; (second instar larval stage, in situ reporter) PMID:10101114
- tok (tolkin): (third instar larval stage, RNA in situ) PMID:8536976
- trn (tartan): (third instar larval stage, RNA in situ) PMID:8253267
- upd1 (unpaired 1): (early third instar larval stage, in situ reporter) PMID:21651897; (second instar larval stage, in situ reporter) PMID:21651897
- Vdup1 (Vitamin D[[3]] up-regulated protein 1): (third instar larval stage, immunohistochemistry) PMID:18262515
- Vsx1 (Visual system homeobox 1): (third instar larval stage, in situ reporter) PMID:18723351; (embryonic stage 13, in situ reporter); 1 more
- vvl (ventral veins lacking): (third instar larval stage, in situ reporter) PMID:23454478; (wandering third instar larval stage, in situ reporter) PMID:23665475
- wor (worniu): (third instar larval stage, in situ reporter) PMID:18171686

Further genes annotated to more specific terms (7):
- CycB (Cyclin B)
- dup (double parked)
- gcm (glial cells missing)
- gcm2 (gcm2)
- geminin (geminin)
- lama (lamina ancestor)
- Optix (optix)
